Gene group: Nuclear receptor subfamily 2 group C (NR2C)
Species: Homo sapiens
Database: HGNC gene groups
Identifier: HGNC group 2073
Parent terms: subgroup of Nuclear hormone receptors (NR)

Members (2):
- NR2C1 (nuclear receptor subfamily 2 group C member 1)
- NR2C2 (nuclear receptor subfamily 2 group C member 2)
